microRNA: mmu-miR-93-5p (part 1 of 2)
Species: Mus musculus
Database: DIANA-TarBase v9

Targets supported by Electrophoretic Mobility Shift Assay, Western Blot, qPCR (1):
- Sp7 (Sp7 transcription factor 7)

Targets supported by HITS-CLIP (6123):
0610030E20Rik, 1110004F10Rik, 1600012H06Rik, 1600014C10Rik, 1700010I14Rik, 1700025G04Rik, 1700066M21Rik, 1810030O07Rik, 2310057M21Rik, 2410004B18Rik, 2510002D24Rik, 2510009E07Rik, 2510039O18Rik, 2700049A03Rik, 2900026A02Rik, 3425401B19Rik, 4833420G17Rik, 4921524J17Rik, 4930453N24Rik, 4930503L19Rik, 4930523C07Rik, 5031439G07Rik, 5730409E04Rik, 5730455P16Rik, 6030458C11Rik,
9930111J21Rik1, 9930111J21Rik2, A130010J15Rik, A930004D18Rik, Aaas, Aacs, Aadac, Aagab, Aak1, Aamp, Aar2, Aars1, Aars2, Aasdh, Aasdhppt, Aass, Aatf, Abat, Abca1, Abca5, Abca6, Abcb11, Abcb4, Abcb7, Abcb8,
Abcc1, Abcc2, Abcc3, Abcc4, Abcc5, Abcd1, Abcd3, Abce1, Abcf1, Abcf2, Abcg1, Abcg2, Abcg3, Abhd10, Abhd13, Abhd14b, Abhd17a, Abhd18, Abhd2, Abhd4, Abi1, Abi2, Abl1, Abl2, Ablim1,
Abr, Abracl, Abraxas1, Abraxas2, Acaa1a, Acaa2, Acacb, Acad11, Acad8, Acads, Acadsb, Acadvl, Acap2, Acap3, Acat1, Acat2, Acat3, Acbd3, Acbd5, Acbd7, Acd, Ace, Acer2, Acin1, Ackr5,
Acly, Acmsd, Aco2, Acot13, Acot2, Acot8, Acot9, Acox1, Acox2, Acp2, Acp5, Acsf2, Acsl1, Acsl4, Acsm3, Acsm5, Acss3, Acta2, Actb, Actg1, Actl6a, Actn1, Actn2, Actn4, Actr10,
Actr1a, Actr1b, Actr2, Actr3, Actr6, Actr8, Acvr1, Acvr1b, Acvr2a, Adam10, Adam17, Adam19, Adam1a, Adam22, Adam8, Adam9, Adamts1, Adamts6, Adamtsl3, Adar, Adarb1, Adcy3, Adcy5, Adcy7, Add1,
Adgra2, Adgra3, Adgre5, Adgrf5, Adgrg1, Adgrl1, Adh1, Adh5, Adipor1, Adipor2, Adk, Adm, Adnp, Adnp2, Adpgk, Adprh, Adprhl1, Adprm, Adrb1, Adsl, Adss1, Aebp2, Afdn, Aff1, Aff3,
Aff4, Afg2a, Afg3l1, Afg3l2, Aftph, Agap2, Agbl5, Agfg1, Agfg2, Agl, Ago1, Ago3, Ago4, Agpat4, Agpat5, Agtrap, Agxt2, Ahctf1, Ahcyl1, Ahcyl2, Ahdc1, Ahnak, Ahr, Ahsa1, AI182371,
Aida, Aifm1, Aim2, Aip, Ajuba, Ak3, Akap1, Akap10, Akap11, Akap13, Akap17b, Akap6, Akap8, Akap9, Akirin2, Akr1a1, Akr1c14, Akr1c18, Akr1c20, Akr1c6, Akr1d1, Akt1, Akt2, Akt3, Aktip,
Alad, Alcam, Aldh1a7, Aldh1b1, Aldh1l1, Aldh2, Aldh3a2, Aldh4a1, Aldh5a1, Aldh6a1, Aldh7a1, Aldh8a1, Aldoa, Aldob, Alg10, Alg11, Alg13, Alg14, Alg2, Alkbh1, Alkbh5, Alkbh8, Alox5ap, Alox8, Alpk2,
Alpk3, Als2, Alyref, Alyref2, Amacr, Amd1, Amdhd1, Amer1, Amfr, Amigo2, Ammecr1, Ammecr1l, Amot, Ampd3, Amz2, Anapc1, Anapc11, Anapc13, Anapc2, Anapc4, Anapc5, Anapc7, Angel2, Angptl2, Angptl3,
Angptl4, Ank1, Ank2, Ankfy1, Ankib1, Ankle2, Ankmy2, Ankra2, Ankrd10, Ankrd11, Ankrd12, Ankrd17, Ankrd23, Ankrd27, Ankrd28, Ankrd33b, Ankrd40, Ankrd44, Ankrd46, Ankrd52, Ankrd6, Ankrd9, Anks1, Anks4b, Anln,
Ano6, Anp32a, Anp32b, Anpep, Antxr2, Anxa1, Anxa11, Anxa2, Anxa3, Anxa4, Anxa5, Anxa6, Anxa7, Aopep, Aox1, Aox3, Ap1ar, Ap1b1, Ap1g1, Ap1m1, Ap1s1, Ap1s2, Ap2a2, Ap2b1, Ap3b1,
Ap3d1, Ap3m1, Ap3s2, Ap4b1, Ap4e1, Ap5m1, Apaf1, Apba1, Apbb1ip, Apbb2, Apbb3, Apc, Apeh, Apex1, Aph1b, Aplp2, Apoa1, Apob, Apobec3, Apoc1, Apoc2l, Apof, Apoh, Apom, Apool,
App, Appbp2, Appl1, Appl2, Aqp1, Aqp9, Aqr, Ar, Araf, Arap1, Arap2, Arb2a, Arel1, Arf1, Arf4, Arf6, Arfgap1, Arfgef1, Arfgef2, Arhgap1, Arhgap10, Arhgap12, Arhgap15, Arhgap18, Arhgap19,
Arhgap20, Arhgap22, Arhgap24, Arhgap25, Arhgap26, Arhgap29, Arhgap35, Arhgap42, Arhgap45, Arhgap5, Arhgap9, Arhgdia, Arhgef1, Arhgef10, Arhgef10l, Arhgef11, Arhgef12, Arhgef17, Arhgef18, Arhgef3, Arhgef37, Arhgef6, Arhgef7, Arid1a, Arid1b,
Arid2, Arid3a, Arid4a, Arid4b, Arid5b, Arih1, Ark2c, Ark2n, Arl14ep, Arl2bp, Arl4a, Arl4c, Arl5a, Arl5b, Arl6ip1, Arl6ip5, Arl6ip6, Arl8a, Arl8b, Armc1, Armc8, Armcx1, Armh3, Arnt, Arpc1a,
Arpc2, Arpc4, Arpc5, Arpp19, Arrb1, Arrdc3, Art1, Art3, Arvcf, Asah1, Asah2, Asap1, Asap2, Asb11, Asb2, Asb3, Asb8, Ascc2, Ascc3, Asf1a, Asgr2, Ash1l, Ash2l, Asns, Asph,
Aspm, Aspscr1, Asxl1, Asxl2, Atad1, Atad2, Atad3a, Atad5, Ate1, Atf1, Atf2, Atf4, Atf6, Atf7, Atf7ip, Atg10, Atg12, Atg13, Atg14, Atg2a, Atg2b, Atg4b, Atg5, Atg9a, Atic,
Atl2, Atl3, Atm, Atmin, Atosa, Atosb, Atp10a, Atp10d, Atp11a, Atp11b, Atp11c, Atp13a3, Atp1a1, Atp1a2, Atp1b1, Atp1b3, Atp2a2, Atp2b1, Atp2b4, Atp2c1, Atp5f1a, Atp5f1b, Atp5f1c, Atp5f1d, Atp5f1e,
Atp5pb, Atp6ap1, Atp6ap2, Atp6v0a1, Atp6v0b, Atp6v0c, Atp6v0d1, Atp6v0e, Atp6v1a, Atp6v1b2, Atp6v1c1, Atp6v1h, Atp8a1, Atp8b2, Atp8b4, Atp9b, Atr, Atrip, Atrn, Atrx, Atxn1, Atxn10, Atxn1l, Atxn2, Atxn2l,
Atxn3, Atxn7, Atxn7l1, Atxn7l3, AU022252, AU040320, Auh, Aunip, Aup1, Aurkb, Avl9, AW209491, Axin1, Axin2, Axl, Azin1, B230219D22Rik, B4galnt1, B4galt1, B4galt5, B4galt7, Babam1, Babam2, Bacc1, Bach2,
Bag2, Bag3, Bag6, Bahd1, Bak1, Bambi, Banf1, Batf3, Bax, Baz1a, Baz1b, Baz2a, Baz2b, Bbc3, Bbln, Bbs12, Bbs7, Bbx, BC004004, BC005537, BC028528, Bcam, Bcap31, Bcar1, Bcar3,
Bcas3, Bcat1, Bccip, Bckdha, Bckdk, Bcl10, Bcl11a, Bcl11b, Bcl2, Bcl2l1, Bcl2l11, Bcl2l13, Bcl2l2, Bcl6, Bcl9, Bclaf1, Bclaf3, Bcor, Bcorl1, Bcs1l, Bdp1, Bend4, Bend5, Best3, Bet1,
Bet1l, Bfar, Bhlhb9, Bhlhe40, Bhlhe41, Bhmt2, Bicd2, Bicra, Bicral, Birc3, Birc5, Birc6, Bkgd, Blcap, Blm, Blmh, Bloc1s5, Bloc1s6, Bltp1, Bltp2, Bltp3b, Bmp1, Bmp2k, Bmpr1a, Bms1,
Bnip2, Bnip3l, Bod1, Bpnt2, Bptf, Braf, Brap, Brd1, Brd2, Brd3, Brd4, Brd7, Brd8, Brd9, Brdt, Brip1, Brix1, Brms1l, Brpf1, Brwd1, Brwd3, Bscl2, Bsg, Btaf1, Btbd10,
Btbd7, Btbd8, Btg1, Btg2, Btg3, Btla, Btrc, Bub1, Bub1b, Bzw1, Bzw2, C1d, C1galt1, C1qa, C1qbp, C1qc, C1s1, C2cd5, C3, C4b, C4bp, C6, C87436, C8a, C9orf72,
Ca3, Ca4, Cab39, Cab39l, Cabin1, Cacfd1, Cacna1a, Cacna1c, Cacna1d, Cacna2d1, Cacnb2, Cacul1, Cad, Cadm4, Calcrl, Calm1, Calm2, Calr, Calr3, Calu, Camk1, Camk1d, Camk2d, Camk2n1, Camk4,
Caml, Camsap2, Camta1, Camta2, Cand2, Cant1, Canx, Cap1, Capn15, Capn2, Capns1, Caprin1, Capza2, Capzb, Carm1, Cars1, Casc3, Casd1, Cask, Caskin2, Casp2, Casp3, Casp6, Casp8, Casp8ap2,
Casq2, Cast, Castor2, Casz1, Cat, Cav1, Cav2, Cavin4, Cbarp, Cbfa2t2, Cbfb, Cbl, Cblb, Cbll1, Cbr4, Cbx2, Cbx4, Cbx5, Cbx6, Cbx8, Cc2d1b, Ccar1, Ccar2, Ccdc117, Ccdc126,
Ccdc141, Ccdc146, Ccdc174, Ccdc18, Ccdc186, Ccdc25, Ccdc47, Ccdc50, Ccdc6, Ccdc71l, Ccdc82, Ccdc88a, Ccdc88c, Ccdc93, Ccdc97, Ccdc9b, Ccl2, Ccl3, Ccl7, Ccm2, Ccn2, Ccna2, Ccnb2, Ccnd2, Ccnd3,
Ccndbp1, Ccne1, Ccne2, Ccng1, Ccng2, Ccnh, Ccni, Ccnj, Ccnk, Ccnl1, Ccnt1, Ccnt2, Ccny, Ccpg1, Ccr4, Ccr5, Ccr7, Ccsap, Ccser2, Cct2, Cct3, Cct4, Cct5, Cct6a, Cct7,
Cct8, Ccz1, Cd101, Cd163, Cd164, Cd180, Cd1d1, Cd2, Cd200, Cd200r1, Cd226, Cd247, Cd274, Cd28, Cd2ap, Cd2bp2, Cd300a, Cd300lb, Cd302, Cd38, Cd3e, Cd3g, Cd4, Cd44, Cd47,
Cd5, Cd53, Cd72, Cd79b, Cd81, Cd82, Cd83, Cd84, Cd93, Cdadc1, Cdc123, Cdc14a, Cdc14b, Cdc16, Cdc20, Cdc23, Cdc25a, Cdc27, Cdc37, Cdc37l1, Cdc42ep2, Cdc42ep4, Cdc42se1, Cdc42se2, Cdc50a,
Cdc5l, Cdc6, Cdc7, Cdc73, Cdca2, Cdca4, Cdca7, Cdca7l, Cdca8, Cdh8, Cdip1, Cdk1, Cdk11b, Cdk12, Cdk13, Cdk14, Cdk16, Cdk17, Cdk18, Cdk19, Cdk2, Cdk2ap2, Cdk4, Cdk5r1, Cdk6,
Cdk8, Cdkal1, Cdkn1a, Cdkn1b, Cdkn2aip, Cdkn2c, Cdkn2d, Cdr2, Cds2, Cebpa, Cebpd, Cebpz, Cecr2, Celf1, Celf2, Celsr1, Cemip2, Cenpc1, Cenpe, Cenpf, Cenph, Cenpi, Cenpl, Cenpw, Cep104,
Cep120, Cep128, Cep170, Cep192, Cep290, Cep350, Cep41, Cep43, Cep44, Cep55, Cep57, Cep76, Cep83, Cep97, Cercam, Cerk, Cers2, Cers4, Cers6, Cert1, Ces1b, Ces1g, Ces2a, Cetn2, Cfap36,
Cfap97, Cfl1, Cfl2, Cflar, Cggbp1, Cgrrf1, Chchd1, Chchd2, Chchd3, Chchd4, Chd1, Chd2, Chd4, Chd6, Chd7, Chd8, Chd9, Chek2, Cherp, Chfr, Chic1, Chic2, Chid1, Chlsn, Chm,
Chmp1a, Chmp1b, Chmp1b2, Chmp2a, Chmp2b, Chordc1, Chp1, Chrac1, Chst14, Chst15, Chst2, Chsy1, Chtf8, Chuk, Ciao1, Ciart, Cib1, Cibar1, Cic, Cinp, Cip2a, Cipc, Cirbp, Cisd1, Cisd2,
Cish, Cited2, Ckap2, Ckap2l, Ckap5, Cks1b, Clasp1, Clasp2, Clasrp, Clcc1, Clcf1, Clcn3, Clcn5, Clcn7, Cldn1, Cldn12, Cldn2, Cldn4, Cldnd1, Clec16a, Clec2i, Clec4d, Clic1, Clic4, Clic5,
Clint1, Clip1, Clip3, Clk1, Clk2, Clk3, Clk4, Cln8, Clock, Clp1, Clpb, Clpp, Clptm1, Clpx, Clspn, Cltc, Clu, Cluh, Clybl, Cmah, Cmbl, Cmpk1, Cmtm6, Cmtm8, Cmtr1,
Cmya5, Cnbp, Cndp2, Cnep1r1, Cnih1, Cnksr1, Cnn2, Cnn3, Cnnm3, Cnot1, Cnot10, Cnot12, Cnot2, Cnot4, Cnot6, Cnot6l, Cnot7, Cnot8, Cnot9, Cnp, Cnst, Cntnap1, Cntrl, Coa4, Coa5,
Coa7, Coasy, Cobll1, Cog1, Cog3, Cog5, Cog6, Cog8, Col1a2, Col4a2, Col4a5, Col6a1, Col6a2, Colec10, Colgalt1, Commd10, Comt, Copa, Copb1, Copb2, Copg1, Copg2, Cops2, Cops3, Cops4,
Cops5, Cops7a, Cops8, Coq10a, Coq2, Coq3, Coq5, Coq6, Coq7, Coq8a, Coq9, Corin, Coro1a, Coro1b, Coro1c, Coro6, Cotl1, Cox10, Cox14, Cox15, Cox17, Cox6b1, Cox7a2, Cox8a, Cp,
Cpap, Cpd, Cpeb2, Cpeb3, Cpeb4, Cplane1, Cpm, Cpne1, Cpne3, Cpox, Cpped1, Cps1, Cpsf1, Cpsf2, Cpsf3, Cpsf4, Cpsf6, Cpsf7, Cpt1a, Cpt2, Cr1l, Cracr2a, Cramp1, Creb1, Creb3l2,
Creb5, Crebbp, Crebl2, Crebrf, Crebzf, Creg1, Crem, Crim1, Crip2, Cript, Crk, Crlf3, Crnkl1, Crot, Crtap, Crtc2, Cry2, Cryab, Crybg1, Crybg2, Crybg3, Cryl1, Cs, Csde1, Cse1l,
Csf1, Csf1r, Csf2rb, Csf2rb2, Csf3r, Csk, Csnk1d, Csnk1g1, Csnk1g2, Csnk1g3, Csnk2a1, Csnk2a2, Csnk2b, Cspg4, Cspp1, Csrnp1, Cst3, Cstf2, Cstf2t, Cstf3, Ctbs, Ctc1, Ctcf, Ctdsp2, Ctdspl,
Ctdspl2, Cth, Ctif, Ctla2a, Ctla4, Ctnna1, Ctnna3, Ctnnb1, Ctnnbl1, Ctnnd1, Ctps1, Ctr9, Ctsa, Ctsb, Ctsc, Ctsd, Ctsh, Ctss, Cttnbp2, Cul1, Cul2, Cul3, Cul4a, Cul5, Cul7,
Cuta, Cutc, Cux1, Cwc15, Cwc22, Cwf19l2, Cx3cr1, Cxadr, Cxcl1, Cxcl12, Cxcl16, Cxcr4, Cxxc1, Cxxc5, Cyb561d1, Cyb5b, Cyb5r1, Cyb5r3, Cybb, Cyc1, Cyfip1, Cyfip2, Cyld, Cyp1a2, Cyp20a1,
Cyp26b1, Cyp27a1, Cyp2c23, Cyp2c29, Cyp2c37, Cyp2c50, Cyp2d10, Cyp2d22, Cyp2d26, Cyp2d9, Cyp2e1, Cyp2f2, Cyp2r1, Cyp39a1, Cyp3a11, Cyp4b1, Cyp4f13, Cyp51, Cyp7a1, Cyp8b1, Cyria, Cyrib, Cyth1, Cyth2, Cyth3,
Cytip, Cyyr1, Czib, D030056L22Rik, D16Ertd472e, D5Ertd579e, Daam1, Dab2, Dact1, Dad1, Dag1, Dagla, Daglb, Dalrd3, Dand5, Dap, Dap3, Dapk1, Dapk2, Dapk3, Dars1, Dazap1, Dazap2, Dbf4, Dbp,
Dbt, Dcaf1, Dcaf10, Dcaf11, Dcaf12, Dcaf13, Dcaf15, Dcaf17, Dcaf5, Dcaf6, Dcaf7, Dcaf8, Dcakd, Dcbld1, Dck, Dclk2, Dcp1a, Dcp2, Dctd, Dctn1, Dctn2, Dctn3, Dctn4, Dcun1d3, Dda1,
Ddb1, Ddc, Ddhd1, Ddhd2, Ddi2, Ddias, Ddit4, Ddr1, Ddx1, Ddx17, Ddx23, Ddx24, Ddx39a, Ddx39b, Ddx3x, Ddx3y, Ddx42, Ddx46, Ddx5, Ddx54, Ddx56, Ddx6, Decr1, Decr2, Dedd,
Def6, Def8, Degs1, Dele1, Dennd10, Dennd11, Dennd1a, Dennd1b, Dennd1c, Dennd2b, Dennd2c, Dennd2d, Dennd4a, Dennd4b, Dennd4c, Dennd5a, Dennd5b, Dennd6a, Depdc5, Deptor, Derl1, Derl2, Derpc, Desi1, Desi2,
Det1, Dffa, Dgat1, Dgat2, Dgcr8, Dgka, Dgkd, Dgke, Dgkh, Dgkq, Dgkz, Dglucy, Dguok, Dhcr24, Dhdh, Dhrs7, Dhx15, Dhx16, Dhx29, Dhx30, Dhx32, Dhx33, Dhx36, Dhx37, Dhx40,
Dhx58, Dhx9, Diablo, Diaph1, Diaph2, Diaph3, Dicer1, Dido1, Dio1, Dip2a, Dip2b, Dip2c, Dipk1a, Dipk2a, Dis3l, Dis3l2, Dkc1, Dlat, Dlc1, Dld, Dlg1, Dlg3, Dlg5, Dlst, Dmac2l,
Dmd, Dmtf1, Dmxl2, Dnaaf9, Dnaja2, Dnaja4, Dnajb1, Dnajb11, Dnajb12, Dnajb14, Dnajb4, Dnajb5, Dnajb6, Dnajb9, Dnajc1, Dnajc10, Dnajc11, Dnajc13, Dnajc14, Dnajc15, Dnajc16, Dnajc18, Dnajc21, Dnajc24, Dnajc28,
Dnajc3, Dnajc5, Dnajc7, Dnajc9, Dnase1l3, Dnm1l, Dnm2, Dnmbp, Dnmt1, Dnmt3a, Dock1, Dock10, Dock11, Dock2, Dock4, Dock5, Dock7, Dock8, Dock9, Dohh, Dop1a, Dot1l, Dpagt1, Dpf2, Dpf3,
Dph1, Dph2, Dph5, Dph6, Dpm1, Dpm3, Dpp3, Dpp4, Dpp8, Dpp9, Dpy19l1, Dpy19l4, Dpyd, Dpys, Dpysl2, Dr1, Dram2, Drap1, Drg1, Drg2, Drosha, Dsc2, Dse, Dsel, Dsp,
Dst, Dstn, Dstyk, Dtl, Dtnbp1, Dtx3l, Dus1l, Dus2, Dus4l, Dusp1, Dusp10, Dusp11, Dusp16, Dusp3, Dusp4, Dusp5, Dusp6, Dusp7, Dut, Dvl1, Dym, Dync1h1, Dync1i2, Dync1li1, Dync1li2,
Dync2h1, Dynll1, Dynll2, Dynlrb1, Dynlt2b, Dynlt3, Dyrk1a, Dyrk1b, Dyrk2, Dyrk3, Dysf, E2f1, E2f2, E2f3, E2f5, E2f7, E2f8, Ebag9, Ebna1bp2, Ebpl, Ecd, Ece1, Ech1, Echs1, Eci2,
Ecm1, Ecpas, Ect2, Edc3, Edc4, Edem1, Edem3, Ednra, Edrf1, Eed, Eef1a1, Eef1akmt1, Eef1akmt2, Eef1akmt4, Eef1b2, Eef2, Eefsec, Eeig1, Eepd1, Efcab14, Efhd2, Efl1, Efr3a, Eftud2, Egfr,
Egln1, Egln3, Egr1, Egr2, Egr3, Ehbp1, Ehd2, Ehd3, Ehmt1, Ehmt2, Ei24, Eif1a, Eif1ax, Eif1b, Eif2a, Eif2ak1, Eif2ak3, Eif2ak4, Eif2b2, Eif2b3, Eif2b4, Eif2b5, Eif2s1, Eif3a, Eif3b,
Eif3c, Eif3d, Eif3e, Eif3i, Eif3k, Eif3l, Eif3m, Eif4a1, Eif4a2, Eif4a3, Eif4e, Eif4e2, Eif4e3, Eif4ebp1, Eif4ebp2, Eif4g1, Eif4g2, Eif4g3, Eif4h, Eif5, Eif5b, Eipr1, Elavl1, Elf1, Elf2,
Elf4, Elk3, Elk4, Ell, Ell2, Elmo1, Elmod2, Elmod3, Eloa, Elovl2, Elovl5, Elovl6, Elovl7, Elp1, Elp2, Elp5, Emb, Emc10, Emc2, Emc3, Emilin1, Eml4, Emsy, Enc1, Endod1,
Endog, Eng, Enkd1, Eno3, Enoph1, Enpp3, Enpp4, Enpp5, Ensa, Entpd1, Entpd5, Entpd7, Entr1, Eomes, Ep300, Ep400, Epas1, Epb41, Epb41l4b, Epc1, Epc2, Epcip, Epha4, Ephx1, Ephx2,
Epm2aip1, Eppin, Eppk1, Eprs1, Eps15, Eps15l1, Eral1, Erap1, Erbb3, Erbb4, Erbin, Erc1, Ercc6, Ercc6l, Ercc6l2, Erg28, Ergic1, Ergic2, Ergic3, Erhrt-ps, Eri1, Erlin1, Erlin2, Ermp1, Ern1,
Ero1a, Ero1b, Erp29, Errfi1, Esam, Esco2, Esd, Esf1, Esyt1, Esyt2, Etaa1, Etf1, Etfb, Etfbkmt, Etfdh, Etnk1, Etnk2, Ets1, Ets2, Etv3, Etv6, Evi2, Exo1, Exoc1, Exoc2,
Exoc4, Exoc5, Exoc6, Exoc6b, Exoc8, Exosc10, Exosc4, Exosc5, Exosc7, Ext1, Extl3, Eya3, Ezh1, Ezh2, F2r, F2rl2, F3, F5, Faah, Fabp1, Fabp5, Fadd, Fads2, Faf1, Faf2,
Fah, Fahd1, Faim, Fam107b, Fam111a, Fam114a2, Fam117b, Fam120a, Fam120b, Fam133b, Fam13b, Fam168a, Fam168b, Fam174b, Fam193a, Fam199x, Fam20a, Fam216a, Fam219b, Fam221a, Fam222b, Fam234a, Fam32a, Fam3c, Fam43a,
Fam53a, Fam53b, Fam53c, Fam72a, Fam76b, Fam78a, Fam8a1, Fam91a1, Fam98a, Fancc, Fanci, Far1, Fars2, Fasl, Fasn, Fastkd2, Fastkd5, Fat1, Fbln2, Fbp1, Fbrs, Fbrsl1, Fbxl14, Fbxl17, Fbxl20,
Fbxl3, Fbxl4, Fbxl5, Fbxl8, Fbxl9, Fbxo10, Fbxo11, Fbxo21, Fbxo25, Fbxo28, Fbxo3, Fbxo30, Fbxo32, Fbxo33, Fbxo34, Fbxo4, Fbxo40, Fbxo42, Fbxo45, Fbxo48, Fbxo5, Fbxo8, Fbxo9, Fbxw11, Fbxw2,
Fbxw7, Fcgr1, Fcgr2b, Fcho1, Fcho2, Fchsd2, Fech, Fem1b, Fem1c, Fen1, Fermt2, Fermt3, Fetub, Fez2, Fga, Fgd4, Fgd6, Fgf1, Fgf13, Fgf2, Fgfr1op2, Fgfr4, Fgfrl1, Fggy, Fgl2,
Fh1, Fhip1b, Fhip2a, Fhip2b, Fibp, Ficd, Fig4, Fign, Filip1, Filip1l, Fip1l1, Firrm, Fis1, Fitm2, Fiz1, Fjx1, Fkbp11, Fkbp15, Fkbp1a, Fkbp3, Fkbp7, Fkbp8, Fkrp, Fktn, Fli1,
Flii, Flna, Flnb, Flnc, Flot1, Flrt2, Flt1, Flt4, Flvcr2, Fmnl1, Fmnl2, Fmnl3, Fmo3, Fmr1, Fn1, Fnbp1, Fnbp1l, Fnbp4, Fndc3a, Fndc3b, Fnip1, Fnip2, Fnta, Focad, Fos,
Fosb, Fosl1, Fosl2, Foxa1, Foxj2, Foxj3, Foxk1, Foxk2, Foxn2, Foxn3, Foxo1, Foxo3, Foxo4, Foxp1, Foxq1, Foxred1, Fpgs, Fpgt, Frat2, Frg1, Frmd4b, Frmd5, Frmd8, Frrs1, Frs2,
Fry, Fryl, Fsaf1, Fsd1l, Fstl1, Ftcd, Ftsj1, Fubp1, Fubp3, Fundc2, Fuom, Furin, Fus, Fxr1, Fxr2, Fxyd1, Fxyd5, Fyb1, Fyco1, Fyn, Fzd6, Fzd7, G2e3, G3bp1, G3bp2,
G6pc1, G6pc3, G6pdx, Gab1, Gab2, Gabarapl1, Gabbr2, Gabpb1, Gabpb2, Gabrr2, Galc, Galk2, Galm, Galnt1, Galnt10, Galnt12, Galnt2, Galnt3, Gan, Ganab, Ganc, Gapvd1, Garem1, Garin3, Garre1,
Gart, Gas2l3, Gas7, Gask1a, Gata3, Gata6, Gatad2a, Gatad2b, Gatb, Gatd1, Gatd3a, Gatm, Gba2, Gbe1, Gbf1, Gbp2, Gbp2b, Gbp5, Gbp8, Gc, Gcc2, Gcfc2, Gch1, Gclc, Gcn1,
Gcnt1, Gcnt2, Gcsh, Gdf11, Gdi1, Gdi2, Gemin7, Gemin8, Gen1, Get1, Get4, Gfi1, Gfm1, Gfm2, Gfpt1, Gga2, Gga3, Ggact, Ggnbp2, Ghitm, Ghr, Gid4, Gid8, Gigyf2, Gimap1,
Gimap3, Gimap4, Gimap6, Gimap8, Ginm1, Gins1, Git2, Gjb1, Gla, Glce, Gldc, Glg1, Glipr1, Glmn, Glmp, Glod4, Glrx, Gls, Gls2, Glt8d1, Glud1, Glul, Glyr1, Gm11837, Gm12185,
Gm20547, Gm20604, Gm20695, Gm20716, Gm21969, Gm21985, Gm21992, Gm28035, Gm28635, Gm37240, Gm38431, Gm42878, Gm45234, Gm45713, Gm45837, Gm49027, Gm49339, Gm49356, Gm49368, Gm49369, Gm49388, Gm52968, Gm5431, Gmeb2, Gmip,
Gmnn, Gmpr2, Gmps, Gna11, Gna13, Gnai2, Gnai3, Gnaq, Gnas, Gnb1, Gnb2, Gnb4, Gnb5, Gne, Gng12, Gnl1, Gnl3, Gnl3l, Gnpat, Gnpda1, Gnpda2, Gnptab, Gns, Golga1, Golga2,
Golga4, Golga7, Golgb1, Golm1, Golph3, Golph3l, Golt1b, Gon4l, Gorasp2, Gosr1, Got1, Got2, Gpalpp1, Gpam, Gpat3, Gpat4, Gpatch11, Gpatch2, Gpatch2l, Gpatch8, Gpbp1, Gpcpd1, Gpd1l, Gpd2, Gpi1,
Gpkow, Gpm6b, Gpn3, Gpnmb, Gpr107, Gpr132, Gpr137b, Gpr146, Gpr157, Gpr160, Gpr171, Gpr174, Gpr183, Gpr34, Gpr68, Gprin3, Gpsm2, Gpt, Gpt2, Gramd1a, Gramd1b, Gramd1c, Gramd2b, Gramd4, Grap2,
Grb14, Grb2, Grcc10, Greb1l, Grhpr, Grina, Grk2, Grk5, Grn, Grpel1, Grsf1, Gse1, Gsn, Gspt1, Gss, Gsta3, Gsta4, Gstcd, Gstm6, Gstm7, Gstt2, Gtf2a1, Gtf2e1, Gtf2e2, Gtf2f1,
Gtf2h1, Gtf2h2, Gtf2h4, Gtf2h5, Gtf2i, Gtf3a, Gtf3c1, Gtf3c2, Gtf3c3, Gtf3c4, Gtf3c6, Gtpbp2, Gucd1, Gucy1a1, Gucy1b1, Guf1, Gulo, Gxylt1, Gyg1, Gys1, Gys2, Gzma, Gzmb, H1f0, H2-DMa,
H2-K1, H2ac11, H2bc8, H3c11, H3c14, H3c6, H3c8, H3f3a, H3f3b, H6pd, Habp4, Hacl1, Hadh, Hadha, Hadhb, Hagh, Hal, Hand2, Hao1, Hapstr1, Harbi1, Hars2, Haspin, Hat1, Haus1,
Haus3, Haus6, Haus8, Hbegf, Hbp1, Hbs1l, Hc, Hccs, Hcfc1, Hcfc1r1, Hcfc2, Hcls1, Hdac2, Hdac3, Hdac4, Hdac6, Hdac7, Hdgf, Hdgfl3, Hdhd2, Hdhd5, Hdlbp, Heatr3, Heatr5a, Heatr5b,
Heatr6, Heca, Hectd1, Hectd2, Hectd4, Heg1, Helb, Hells, Helz, Helz2, Hemk1, Hemk2, Herc1, Herc2, Herc4, Herpud1, Herpud2, Hes1, Hfe, Hgd, Hgs, Hibch, Hif1a, Hinfp, Hint1,
Hint2, Hint3, Hip1, Hip1r, Hipk1, Hipk2, Hipk3, Hira, Hivep1, Hivep2, Hivep3, Hjurp, Hjv, Hk1, Hk2, Hlf, Hltf, Hmbox1, Hmces, Hmg20a, Hmg20b, Hmga2, Hmgb2, Hmgcl, Hmgcr,
Hmgcs1, Hmgcs2, Hmgxb4, Hmox2, Hnrnpa0, Hnrnpa2b1, Hnrnpab, Hnrnpc, Hnrnpdl, Hnrnph2, Hnrnph3, Hnrnpl, Hnrnpll, Hnrnpm, Hnrnpr, Hnrnpu, Hnrnpul1, Hnrnpul2, Homer1, Hook1, Hook3, Hp, Hp1bp3, Hpd, Hpf1,
Hpgd, Hpn, Hprt1, Hps1, Hps3, Hps4, Hps5, Hpse, Hpx, Hr, Hrg, Hs2st1, Hs3st3b1, Hs6st1, Hsd11b1, Hsd17b10, Hsd17b11, Hsd17b12, Hsd17b13, Hsd17b4, Hsd17b7, Hsd3b3, Hsd3b7, Hsdl2, Hsf2,
Hsf4, Hsp90ab1, Hsp90b1, Hspa14, Hspa1b, Hspa2, Hspa4, Hspa4l, Hspa5, Hspa9, Hspb6, Hspb7, Hspd1, Hspg2, Htatsf1, Htra1, Htt, Huwe1, Hyal2, Hycc1, Hycc2, Hyou1, Iars1, Iars2, Iba57,
Ibtk, Ice1, Icos, Id2, Id3, Ide, Idh3g, Ier3, Ier5, Iffo2, Ifih1, Ifitm3, Ifnar2, Ifngr1, Ifngr2, Ifrd2, Ift122, Ift140, Ift20, Ift46, Ift57, Ift70b, Igf1, Igf1r, Igf2bp2,
Igf2r, Igfbp1, Igfbp4, Igfbp7, Igsf3, Igsf9b, Igtp, Ik, Ikbkg, Ikzf1, Ikzf2, Ikzf4, Ikzf5, Il10, Il10rb, Il12rb2, Il15ra, Il16, Il1r1, Il1rn, Il21, Il21r, Il24, Il2ra, Il2rb,
Il6ra, Il6st, Il7r, Ildr1, Ilf2, Ilf3, Ilk, Ilrun, Immt, Imp3, Impa2, Impact, Impdh1, Inafm2, Inca1, Inf2, Ing2, Ing4, Inhca, Inip, Ino80, Ino80c, Ino80d, Inpp1, Inpp4a,
Inpp4b, Inpp5d, Inpp5f, Inpp5k, Inppl1, Insig1, Insig2, Insr, Ints10, Ints12, Ints13, Ints2, Ints3, Ints4, Ints5, Ints6, Ints6l, Ints7, Ints8, Invs, Ipcef1, Ipmk, Ipo11, Ipo4, Ipo5,
Ipo7, Ipo9, Ipp, Ippk, Iqgap1, Iqgap2, Iqsec1, Irag2, Irak3, Irak4, Ireb2, Irf1, Irf2bp2, Irf2bpl, Irf4, Irf9, Irgm1, Irgm2, Irs1, Irs2, Isca1, Isg20l2, Isoc1, Isoc2a, Ist1,
Isy1, Isyna1, Itch, Itga4, Itga5, Itga6, Itga7, Itgal, Itgav, Itgb1, Itgb2, Itgb8, Itih1, Itih3, Itih4, Itih5, Itk, Itm2a, Itm2b, Itm2c, Itpk1, Itpkb, Itpr2, Itpr3, Itprid2,
Itpripl2, Itsn1, Itsn2, Ivd, Ivns1abp, Iws1, Jade2, Jade3, Jag1, Jagn1, Jak1, Jak2, Jarid2, Jazf1, Jchain, Jmjd1c, Jmy, Josd1, Jpt1, Jrkl, Jun, Junb, Jund, Jup, Kank2,
Kank3, Kansl1, Kansl1l, Kantr, Kars1, Kat2b, Kat6a, Kat6b, Kat7, Kat8, Katnal1, Katnbl1, Katnip, Kbtbd2, Kbtbd4, Kbtbd7, Kbtbd8, Kcmf1, Kcnb1, Kcnip2, Kcnj12, Kcnj2, Kcnk3, Kctd10, Kctd12,
Kctd12b, Kctd18, Kctd6, Kctd9, Kdelr1, Kdelr2, Kdm1a, Kdm1b, Kdm2a, Kdm2b, Kdm3a, Kdm3b, Kdm4a, Kdm4b, Kdm4c, Kdm5a, Kdm5b, Kdm5c, Kdm6a, Kdm6b, Kdm7a, Kdr, Kdsr, Keap1, Khdc4,
Khdrbs1, Khk, Khnyn, Khsrp, Kidins220, Kif11, Kif13a, Kif14, Kif15, Kif16b, Kif1b, Kif1c, Kif21a, Kif21b, Kif23, Kif2a, Kif3b, Kif4, Kif5b, Kifap3, Kifbp, Kit, Klb, Klc1, Klf10,
Klf11, Klf12, Klf15, Klf2, Klf3, Klf4, Klf6, Klf7, Klf9, Klhdc10, Klhdc3, Klhl15, Klhl18, Klhl2, Klhl20, Klhl24, Klhl28, Klhl3, Klhl30, Klhl42, Klhl6, Klhl7, Klhl8, Klhl9, Klk10,
Klkb1, Klrd1, Kmo, Kmt2a, Kmt2b, Kmt2c, Kmt2e, Kmt5b, Kng1, Knl1, Knstrn, Kntc1, Kplce, Kpna1, Kpna3, Kpna4, Kpna6, Kpnb1, Krabd3, Kras, Kremen1, Krit1, Krtcap2, Kti12, Ktn1,
Kyat1, Kyat3, Kynu, L2hgdh, L3mbtl3, Lactb2, Lag3, Lama5, Lamb2, Lamc1, Lamp1, Lamp2, Lamtor1, Lamtor4, Lancl1, Lancl2, Lancl3, Lap3, Laptm4a, Laptm5, Larp1, Larp4, Larp4b, Lars1, Lars2,
Las1l, Lat, Lats1, Lbh, Lbr, Lca5, Lck, Lclat1, Lcmt2, Lcn2, Lcorl, Lcp1, Lcp2, Ldah, Ldb1, Ldb3, Ldhd, Ldlr, Ldlrap1, Lef1, Lefty1, Lemd3, Leng8, Leprot, Letmd1,
Lfng, Lgals3, Lgals7, Lgals9, Lgalsl, Lgmn, Lhfpl2, Lhfpl6, Lias, Lif, Lig1, Lig3, Limch1, Limk1, Lims1, Lims2, Lin52, Lin54, Lin7c, Lin9, Lins1, Lipa, Litaf, Llgl2, Lman1,
Lman2, Lmbr1l, Lmbrd1, Lmbrd2, Lmna, Lmnb1, Lmo4, Lmo7, Lmod2, Lmtk2, Lnpep, Lnpk, Lnx2, Lonp1, Lonp2, Lonrf1, Lonrf3, Lpar6, Lpcat1, Lpcat3, Lpgat1, Lpin1, Lpin2, Lpl, Lpp,
Lpxn, Lratd2, Lrba, Lrch1, Lrch3, Lrch4, Lrif1, Lrig1, Lrig2, Lrp1, Lrp10, Lrp11, Lrp12, Lrp6, Lrp8, Lrpap1, Lrpprc, Lrrc1, Lrrc14, Lrrc14b, Lrrc32, Lrrc40, Lrrc42, Lrrc4c, Lrrc58,
Lrrc8a, Lrrc8b, Lrrc8c, Lrrc8d, Lrrcc1, Lrrfip1, Lrrk2, Lsg1, Lsm1, Lsm11, Lsm14a, Lsm14b, Lsm3, Lsm8, Lsmem1, Lsr, Lss, Lta4h, Ltap1, Ltbp1, Ltbp4, Ltn1, Luc7l2, Luc7l3, Lurap1l,
Luzp1, Ly6a, Ly75, Ly9, Lyrm9, Lyset, Lyst, Lzts2, M6pr, Macf1, Macrod1, Macroh2a1, Mad2l1, Madd, Maf, Maf1, Mafg, Maged1, Magi1, Magi3, Magoh, Magt1, Mak16, Mal2, Malsu1,
Malt1, Maml1, Maml2, Maml3, Man1a, Man1a2, Man2a1, Man2b2, Manea, Manf, Maob, Map1a, Map1b, Map1lc3a, Map1lc3b, Map1s, Map2k1, Map2k3, Map2k4, Map2k7, Map3k1, Map3k11, Map3k12, Map3k13, Map3k14,
Map3k2, Map3k20, Map3k3, Map3k4, Map3k5, Map3k7, Map3k8, Map4, Map4k3, Map4k4, Map4k5, Map7, Map7d1, Map9, Mapk1, Mapk14, Mapk1ip1l, Mapk3, Mapk6, Mapk8ip3, Mapk9, Mapkap1, Mapkapk2, Mapkapk5, Mapkbp1,
Mapre2, Mapre3, Marchf2, Marchf5, Marchf6, Marchf7, Marcks, Marcksl1, Marf1, Mark2, Mark3, Mars1, Mars2, Masp2, Mast2, Mast3, Mast4, Mastl, Mat1a, Mat2a, Mat2b, Matr3, Mau2, Mavs, Mbd1,
Mbd4, Mbd5, Mbd6, Mbip, Mbnl1, Mbnl2, Mboat7, Mbtd1, Mbtps1, Mbtps2, Mcam, Mcc, Mccc1, Mcf2l, Mcfd2, Mcl1, Mcm10, Mcm2, Mcm3, Mcm6, Mcm7, Mcm9, Mcmbp, Mctp1, Mctp2,
Mcub, Mdc1, Mdfic, Mdh1, Mdh2, Mdm2, Mdm4, Mdn1, Mdp1, Me1, Me2, Me3, Meak7, Mecp2, Med1, Med12, Med12l, Med13, Med13l, Med14, Med15, Med16, Med17, Med18, Med20,
Med24, Med26, Med28, Med6, Med7, Mef2a, Mef2c, Mef2d, Meis2, Meis3, Men1, Mepce, Mesd, Metap1, Metap2, Metrn, Metrnl, Mettl18, Mettl21a, Mettl26, Mettl28, Mettl8, Mettl9, Mex3c, Mfap3,
Mff, Mfhas1, Mfn1, Mfn2, Mfsd1, Mfsd11, Mfsd12, Mfsd6, Mga, Mgarp, Mgat1, Mgat2, Mgat5, Mgll, Mgp, Mgrn1, Mgst1, Mia2, Mia3, Mib1, Mical1, Mical2, Mical3, Micu1, Micu2,
Micu3, Mid1ip1, Mideas, Midn, Mief1, Mief2, Mien1, Mier1, Mier2, Mier3, Miga1, Miga2, Mims2, Mindy1, Mindy2, Mink1, Mios, Mis12, Mis18bp1, Miso1, Mitf, Mki67, Mkln1, Mknk1, Mknk2,
Mkrn1, Mkrn2, Mlec, Mlf1, Mlh3, Mlkl, Mllt10, Mllt11, Mllt3, Mllt6, Mlxip, Mlxipl, Mlycd, Mmaa, Mmachc, Mmadhc, Mmd, Mmp15, Mmp24os1, Mms19, Mms22l, Mns1, Moap1, Mob1a, Mob1b,
Mob2, Mob3a, Mob3b, Mob4, Mocos, Mon2, Morc2a, Morc3, Morf4l2, Mosmo, Mospd2, Mov10, Mpc2, Mpeg1, Mphosph8, Mphosph9, Mpi, Mpp1, Mpp7, Mppe1, Mpst, Mpv17, Mpzl2, Mpzl3, Mrc1,
Mre11a, Mroh1, Mrpl1, Mrpl13, Mrpl15, Mrpl16, Mrpl19, Mrpl20, Mrpl3, Mrpl33, Mrpl34, Mrpl38, Mrpl39, Mrpl41, Mrpl46, Mrpl51, Mrps10, Mrps17, Mrps18b, Mrps22, Mrps24, Mrps27, Mrps28, Mrps30, Mrps33,
Mrps35, Mrps5, Mrps6, Mrps9, Mrs2, Mrtfa, Mrtfb, Ms4a4b, Ms4a4c, Ms4a6b, Ms4a6d, Ms4a7, Msantd4, Msh2, Msh6, Msi2, Msl1, Msl2, Msl3, Msl3l2, Msn, Msrb1, Msrb2, mt-Co1, mt-Cytb,
mt-Nd1, mt-Nd4, mt-Nd5, Mt1, Mta1, Mta3, Mtarc1, Mtarc2, Mtbp, Mtch1, Mtch2, Mtcl2, Mtdh, Mtf1, Mtf2, Mtfr1, Mtg1, Mthfd1l, Mthfd2, Mthfr, Mtif2, Mtln, Mtm1, Mtmr12, Mtmr2,
Mtmr3, Mtmr4, Mtmr6, Mtmr7, Mtmr9, Mtnap1, Mtor, Mtpap, Mtpn, Mtr, Mtrex, Mtrr, Mttp, Mturn, Mtx2, Mug1, Mug2, Mup21, Mup7, Mxd1, Mxi1, Myadm, Myb, Mybl1, Mybpc3,
Myc, Mycbp, Mycbp2, Mycn, Myd88, Mydgf, Myh10, Myh11, Myh14, Myh6, Myh7, Myh9, Myl12a, Myl3, Mylip, Mylk, Mynn, Myo10, Myo18a, Myo18b, Myo1b, Myo1c, Myo1g, Myo5a, Myo6,
Myo9a, Myo9b, Myof, Myom1, Myom2, Myorg, Mysm1, N4bp1, N4bp2, N4bp2l1, N4bp2l2, Naa15, Naa16, Naa20, Naa25, Naa30, Naa35, Naa40, Naa50, Naa60, Nab1, Nabp1, Naca, Nacc2, Nadk,
Nadk2, Nae1, Nagk, Naip2, Nampt, Nanos1, Nans, Nap1l1, Nap1l4, Napa, Napepld, Narf, Nasp, Natd1, Nav1, Nav2, Naxd, Naxe, Nbas, Nbea, Nbeal1, Nbeal2, Nbr1, Ncapd2, Ncapd3,
Ncapg, Ncapg2, Ncaph, Ncbp1, Ncbp2as2, Ncdn, Nceh1, Nck1, Nckap1, Nckap1l, Ncln, Ncoa1, Ncoa2, Ncoa3, Ncoa5, Ncoa6, Ncoa7, Ncor1, Ncor2, Ncstn, Ndel1, Ndfip1, Ndfip2, Ndnf, Ndrg1,
Ndrg2, Ndrg3, Ndrg4, Ndst1, Ndufa1, Ndufa10, Ndufa12, Ndufa2, Ndufa5, Ndufa8, Ndufa9, Ndufab1, Ndufaf3, Ndufaf4, Ndufaf6, Ndufb2, Ndufb8, Ndufb9, Ndufc1, Ndufs1, Ndufs2, Ndufs7, Ndufv2, Nebl, Necap1,
Nectin2, Nedd1, Nedd4, Nedd4l, Nedd9, Nek1, Nek2, Nek7, Nek9, Nelfa, Nelfb, Nelfcd, Nemp1, Neo1, Nes, Net1, Neu3, Nfam1, Nfat5, Nfatc1, Nfatc2, Nfatc3, Nfe2l1, Nfe2l2, Nfia
